Set: DENR
Species: Homo sapiens
Database: Enrichr library BioPlex 2017
Set type: proteins that physically interact with the named protein or belong to its complex
Resource: http://bioplex.hms.harvard.edu/

Genes (31):
- AMZ2 (archaelysin family metallopeptidase 2)
- ATG13 (autophagy related 13)
- BTBD1 (BTB domain containing 1)
- CDK5R1 (cyclin dependent kinase 5 regulatory subunit 1)
- CHGA (chromogranin A)
- COPS2 (COP9 signalosome subunit 2)
- COPS4 (COP9 signalosome subunit 4)
- COPS5 (COP9 signalosome subunit 5)
- COPS6 (COP9 signalosome subunit 6)
- COPS7A (COP9 signalosome subunit 7A)
- COPS7B (COP9 signalosome subunit 7B)
- DHTKD1 (dehydrogenase E1 and transketolase domain containing 1)
- DOCK11 (dedicator of cytokinesis 11)
- FGB (fibrinogen beta chain)
- FSD1 (fibronectin type III and SPRY domain containing 1)
- MAPT (microtubule associated protein tau)
- MCTS1 (MCTS1 re-initiation and release factor)
- NFKBIA (NFKB inhibitor alpha)
- NSUN4 (NOP2/Sun RNA methyltransferase 4)
- NTMT1 (N-terminal Xaa-Pro-Lys N-methyltransferase 1)
- NUDT6 (nudix hydrolase 6)
- OXNAD1 (oxidoreductase NAD binding domain containing 1)
- PDK1 (pyruvate dehydrogenase kinase 1)
- PDLIM5 (PDZ and LIM domain 5)
- RB1CC1 (RB1 inducible coiled-coil 1)
- RWDD2B (RWD domain containing 2B)
- SLC25A32 (solute carrier family 25 member 32)
- SNRNP27 (small nuclear ribonucleoprotein U4/U6.U5 subunit 27)
- TALDO1 (transaldolase 1)
- USP47 (ubiquitin specific peptidase 47)
- VDAC2 (voltage dependent anion channel 2)
